Set: FD & C Yellow No. 6
Species: Homo sapiens
Database: Harmonizome dataset CTD Gene-Chemical Interactions
Link: http://ctdbase.org/detail.go?type=chem&acc=C005842
Set type: chemical
Association: gene-chemical associations by manual literature curation
Measurement: association by literature curation

Genes (9):
CHRNA4 CHRNB2 ESR1 GRIN2A IFNG IL2 IL4 IL6 TNF
